Gene set: nuclease activity
Species: Homo sapiens
Database: Harmonizome dataset GO Molecular Function Annotations 2025
Description: Catalysis of the hydrolysis of ester linkages within nucleic acids. (Gene Ontology, GO_0004518)
Link: http://amigo.geneontology.org/amigo/term/GO:0004518
Set type: molecular function
Association: gene-molecular function associations from curated gene annotations
Measurement: association by literature curation

Genes (62):
AEN, ANG, ANKLE1, APEX1, AZGP1, DCLRE1C, DDX1, DFFB, DIS3, DIS3L2, DNA2, DNASE1L1, DNASE1L2, DNASE1L3, ENPP1, ERCC5, ERN2, EXO1, EXOG, FEN1, ISG20, ISG20L2, MAP1S, MRE11, MUS81,
N4BP1, N4BP2, NME1, NTHL1, OGG1, PARN, PDE12, PLSCR1, PMS2, PNKP, RAG1, REXO1, REXO4, REXO5, RNASE1, RNASE10, RNASE11, RNASE12, RNASE13, RNASE2, RNASE3, RNASE4, RNASE6, RNASE7, RNASE8,
RNASE9, RNASEH1, RNASEH2A, RNASEL, RNASET2, SAMHD1, SETMAR, SLFN12, SND1, WRN, XRN2, ZC3H12A
